Organism: Homo sapiens
Source: Harmonizome dataset HMDB Metabolites of Enzymes
Set type: metabolite
Association: protein-metabolite associations by manual literature curation
Measurement: association by literature curation

Genes (77):
- ABCB4 (ATP binding cassette subfamily B member 4)
- APOA5 (apolipoprotein A5)
- ARFGAP1 (ARF GTPase activating protein 1)
- ATP10A (ATPase phospholipid transporting 10A (putative))
- ATP10B (ATPase phospholipid transporting 10B (putative))
- ATP10D (ATPase phospholipid transporting 10D (putative))
- ATP11A (ATPase phospholipid transporting 11A)
- ATP11B (ATPase phospholipid transporting 11B (putative))
- ATP11C (ATPase phospholipid transporting 11C (ATP11C blood group))
- ATP8A1 (ATPase phospholipid transporting 8A1)
- ATP8A2 (ATPase phospholipid transporting 8A2)
- ATP8B1 (ATPase phospholipid transporting 8B1)
- ATP8B2 (ATPase phospholipid transporting 8B2)
- ATP8B3 (ATPase phospholipid transporting 8B3)
- ATP8B4 (ATPase phospholipid transporting 8B4 (putative))
- ATP9A (ATPase phospholipid transporting 9A)
- BDH1 (3-hydroxybutyrate dehydrogenase 1)
- CEPT1 (choline/ethanolamine phosphotransferase 1)
- CHKA (choline kinase alpha)
- CHPT1 (choline phosphotransferase 1)
- CLC (Charcot-Leyden crystal galectin)
- LCAT (lecithin-cholesterol acyltransferase)
- LPCAT1 (lysophosphatidylcholine acyltransferase 1)
- LPCAT2 (lysophosphatidylcholine acyltransferase 2)
- LPCAT3 (lysophosphatidylcholine acyltransferase 3)
- LRAT (lecithin retinol acyltransferase)
- LYPLA1 (lysophospholipase 1)
- LYPLA2 (lysophospholipase 2)
- MOGAT2 (monoacylglycerol O-acyltransferase 2)
- PCTP (phosphatidylcholine transfer protein)
- PCYT1A (phosphate cytidylyltransferase 1A, choline)
- PCYT1B (phosphate cytidylyltransferase 1B, choline)
- PEBP1 (phosphatidylethanolamine binding protein 1)
- PEBP4 (phosphatidylethanolamine binding protein 4)
- PEMT (phosphatidylethanolamine N-methyltransferase)
- PITPNA (phosphatidylinositol transfer protein alpha)
- PITPNB (phosphatidylinositol transfer protein beta)
- PITPNM1 (phosphatidylinositol transfer protein membrane associated 1)
- PITPNM2 (phosphatidylinositol transfer protein membrane associated 2)
- PITPNM3 (PITPNM family member 3)
- PLA2G10 (phospholipase A2 group X)
- PLA2G12A (phospholipase A2 group XIIA)
- PLA2G12B (phospholipase A2 group XIIB)
- PLA2G15 (phospholipase A2 group XV)
- PLA2G1B (phospholipase A2 group IB)
- PLA2G2A (phospholipase A2 group IIA)
- PLA2G2C (phospholipase A2 group IIC)
- PLA2G2D (phospholipase A2 group IID)
- PLA2G2E (phospholipase A2 group IIE)
- PLA2G2F (phospholipase A2 group IIF)
- PLA2G3 (phospholipase A2 group III)
- PLA2G4A (phospholipase A2 group IVA)
- PLA2G4B (phospholipase A2 group IVB)
- PLA2G4C (phospholipase A2 group IVC)
- PLA2G4D (phospholipase A2 group IVD)
- PLA2G4E (phospholipase A2 group IVE)
- PLA2G4F (phospholipase A2 group IVF)
- PLA2G5 (phospholipase A2 group V)
- PLA2G6 (phospholipase A2 group VI)
- PLB1 (phospholipase B1)
- PLCD3 (phospholipase C delta 3)
- PLD1 (phospholipase D1)
- PLD2 (phospholipase D2)
- PLD3 (phospholipase D family member 3)
- PLD4 (phospholipase D family member 4)
- PLD6 (phospholipase D family member 6)
- PLSCR1 (phospholipid scramblase 1)
- PLSCR2 (phospholipid scramblase 2)
- PLSCR3 (phospholipid scramblase 3)
- PLSCR4 (phospholipid scramblase 4)
- PLSCR5 (phospholipid scramblase family member 5)
- PLTP (phospholipid transfer protein)
- PNPLA6 (patatin like domain 6, lysophospholipase)
- PTDSS1 (phosphatidylserine synthase 1)
- SCGB1A1 (secretoglobin family 1A member 1)
- SGMS1 (sphingomyelin synthase 1)
- SGMS2 (sphingomyelin synthase 2)

Gene set: PC(20:1(11Z)/20:3(5Z,8Z,11Z))
Link: http://www.hmdb.ca/metabolites/HMDB08310
